Organism: Mus musculus
Source: Gene Ontology annotations
Aspect: biological process
Evidence codes: IBA biological aspect of ancestor; IEA electronic annotation; IMP mutant phenotype; ISO sequence orthology; ISS sequence or structural similarity; TAS traceable author statement

Genes annotated directly (14):
- Nop2 (NOP2 nucleolar protein): involved in, ISS; ISO
- Brix1 (BRX1, biogenesis of ribosomes): involved in, IBA
- Bop1 (block of proliferation 1): involved in, IEA; ISO
- Rpl24 (ribosomal protein L24): acts upstream of or within, IMP (occurs in liver) PMID:15289434
- Rpl11 (ribosomal protein L11): involved in, IEA; ISO
- Rpl5 (ribosomal protein L5): involved in, IBA; ISO
- Mrm2 (mitochondrial rRNA methyltransferase 2): involved in, IBA
- Nop53 (NOP53 ribosome biogenesis factor): involved in, ISS; IBA; IEA; ISO
- Rrs1 (ribosome biogenesis regulator 1): involved in, ISS; IEA; ISO
- Mdn1 (midasin AAA ATPase 1): involved in, IEA; IBA; ISO
- mt-Rnr2 (16S rRNA, mitochondrial): acts upstream of or within, TAS PMID:7332926
- Rpf2 (ribosome production factor 2 homolog): involved in, IEA
- Mrto4 (mRNA turnover 4, ribosome maturation factor): involved in, IEA
- Rpl10l (ribosomal protein L10-like): involved in, IMP PMID:28502657

Further genes annotated to more specific terms (18):
Ddx28 Dhx30 Eif6 Fastkd2 Gm55359 Gtpbp10 Gtpbp6 Gtpbp8 Malsu1 Mrm3 Mterf4 Mtg1 Mtg2 Ndufab1 Nsun2 Nsun4 Rcc1l Tufm

GO term: ribosomal large subunit assembly
The aggregation, arrangement and bonding together of constituent RNAs and proteins to form the large ribosomal subunit.
Identifier: GO:0000027
Parent terms: is a protein-RNA complex assembly; part of ribosome assembly; part of ribosomal large subunit biogenesis
Child terms with annotated genes: assembly of large subunit precursor of preribosome (1); mitochondrial large ribosomal subunit assembly (18)
